GO0045777 positive regulation of blood pressure
Rattus norvegicus, miEAA, miRWalk GO mature

microRNAs (3):
rno-miR-150-5p, rno-miR-290, rno-miR-342-3p
